microRNA: mmu-miR-217-5p
Species: Mus musculus
Database: DIANA-TarBase v9

Targets supported by HITS-CLIP (4):
- Wasl (WASP like actin nucleation promoting factor)
- Neurl4 (neuralized E3 ubiquitin protein ligase 4)
- Arhgef2 (Rho/Rac guanine nucleotide exchange factor 2)
- Cct5 (chaperonin containing TCP1 subunit 5)
